Organism: Homo sapiens
Source: Probes & Drugs

Targets (6):
- CYP3A4 (cytochrome P450 family 3 subfamily A member 4): biochemical pActivity 4.65
- CYP1A2 (cytochrome P450 family 1 subfamily A member 2): biochemical pActivity 5.6
- ALDH1A1 (aldehyde dehydrogenase 1 family member A1): biochemical pActivity 4.4
- CYP2C9 (cytochrome P450 family 2 subfamily C member 9): biochemical pActivity 6.6
- CYP2C19 (cytochrome P450 family 2 subfamily C member 19): biochemical pActivity 5.25
- IMPA1 (inositol monophosphatase 1): biochemical pActivity 5.0

Compound: PD226102
